Organism: Homo sapiens
Source: Harmonizome dataset HPO Gene-Disease Associations
Set type: phenotype
Association: gene-phenotype associations by mapping disease genes to disease phenotypes
Measurement: association by data aggregation

Genes (26):
- KIF22 (kinesin family member 22)
- IFT140 (intraflagellar transport 140)
- CREBBP (CREB binding lysine acetyltransferase)
- IHH (Indian hedgehog signaling molecule)
- MATN3 (matrilin 3)
- CDC6 (cell division cycle 6)
- DYM (dymeclin)
- CHST3 (carbohydrate sulfotransferase 3)
- ADAMTSL2 (ADAMTS like 2)
- TBX4 (T-box transcription factor 4)
- COMP (cartilage oligomeric matrix protein)
- ACAN (aggrecan)
- COL11A2 (collagen type XI alpha 2 chain)
- SMARCAL1 (SNF2 related chromatin remodeling annealing helicase 1)
- TRAPPC2 (trafficking protein particle complex subunit 2)
- SLC26A2 (solute carrier family 26 member 2)
- CCN6 (cellular communication network factor 6)
- PCNT (pericentrin)
- PLOD3 (procollagen-lysine,2-oxoglutarate 5-dioxygenase 3)
- SLC39A13 (solute carrier family 39 member 13)
- COL10A1 (collagen type X alpha 1 chain)
- SBDS (SBDS ribosome maturation factor)
- COL2A1 (collagen type II alpha 1 chain)
- GNPTG (N-acetylglucosamine-1-phosphate transferase subunit gamma)
- TRPS1 (transcriptional repressor GATA binding 1)
- RET (ret proto-oncogene)

Gene set: abnormality of the epiphysis of the femoral head
Any abnormality of the proximal epiphysis of the femur. (Human Phenotype Ontology, HP_0010574)
Link: http://compbio.charite.de/hpoweb/showterm?id=HP:0010574
